# Conotruncal defect

Organism: Homo sapiens
Source: Enrichr library DisGeNET
Set type: genes associated with a disease
Resource: https://www.disgenet.org

Genes (26):
- CHD7 (chromodomain helicase DNA binding protein 7)
- CHDH (choline dehydrogenase)
- CITED2 (Cbp/p300 interacting transactivator with ED-rich tail 2)
- CRKL (CRK like proto-oncogene, adaptor protein)
- DGCR (DiGeorge syndrome chromosome region)
- DGS2 (DiGeorge syndrome/velocardiofacial syndrome complex 2)
- GATA4 (GATA binding protein 4)
- GATA6 (GATA binding protein 6)
- GCLC (glutamate-cysteine ligase catalytic subunit)
- GSTA3 (glutathione S-transferase alpha 3)
- GSTK1 (glutathione S-transferase kappa 1)
- GSTM3 (glutathione S-transferase mu 3)
- HPGDS (hematopoietic prostaglandin D synthase)
- HTC2 (hypertrichosis 2 (generalized, congenital))
- ISL1 (ISL LIM homeobox 1)
- MED13L (mediator complex subunit 13L)
- MTHFD1 (methylenetetrahydrofolate dehydrogenase, cyclohydrolase and formyltetrahydrofolate synthetase 1)
- MTHFR (methylenetetrahydrofolate reductase)
- NNMT (nicotinamide N-methyltransferase)
- NPPA (natriuretic peptide A)
- NPPA-AS1 (NPPA antisense RNA 1)
- RFC1 (replication factor C subunit 1)
- SLCO6A1 (solute carrier organic anion transporter family member 6A1)
- TBX1 (T-box transcription factor 1)
- TCN2 (transcobalamin 2)
- ZFPM2 (zinc finger protein, FOG family member 2)
